# Uterine Dendritic cells - Uterus

Organism: Homo sapiens
Source: Enrichr library HuBMAP ASCTplusB augmented 2022
Set type: marker genes of a cell type
Resource: https://hubmapconsortium.github.io/ccf-asct-reporter/

Genes (102):
TSPYL2 SHARPIN LINC03041 IL1B SLC23A1 GTF2IP23 KIAA2013 ZNF485 UGT3A1 RPSAP41 KIF28P SLC22A16 RP11-472B18.1 TBXAS1 TRIM31 TECTA MGAM2 RP11-561B11.2 OTOGL HSD17B1 LCAT GPR75 PCDHA11 ULK4P2 CFL1P1
MAOB BORCS8 AC093616.4 LRRFIP1P1 SPRYD3 GAS2L1 BTC WEE2 LAYN RP4-706A16.3 ARL9 RCAN2 MYOM1 BOLA2P2 TNFRSF1B ANXA8L1 EPCIP SOBP AL592183.1 PTCHD1 TAMM41 SPOCK1 OASL SETDB2 EBAG9P1
HLA-DPA1 DRC12 RP11-241F15.10 FRAT1 TLCD4-RWDD3 MXI1 DRAM2 TXNRD2 NT5C1B THAP3 FTCDNL1 PTH2R RCVRN CDR2L STAT5A MAP7D1 VN1R108P DUSP23 RP11-266K4.1 OR2A7 RP11-397P13.7 AC092159.1 CCDC144NL LARGE1 KRT18P34
FGF12 ERF RPS20P33 ZNF316 MOB2 ERCC6 SENP3 ZNF672 CAMK2N1 RP11-495P10.10 SPATA4 MMRN2 STYK1 ARL8A ZNF658B CD68 NOL3 TTC36 SHROOM4 NTN4 IDO1 CTD-2561J22.2 SPACA3 RORA HECTD3
ANKRD20A8P AIFM2
